proteasome-mediated ubiquitin-dependent protein catabolic process
Danio rerio, Gene Ontology annotations

The chemical reactions and pathways resulting in the breakdown of a protein or peptide by hydrolysis of its peptide bonds, initiated by the covalent attachment of ubiquitin, and mediated by the proteasome.

Identifier: GO:0043161
Synonyms: proteasomal pathway; proteasomal ubiquitin-dependent protein breakdown; proteasomal ubiquitin-dependent protein catabolic process; proteasomal ubiquitin-dependent protein catabolism; proteasomal ubiquitin-dependent protein degradation
Parent terms: is a ubiquitin-dependent protein catabolic process; is a proteasomal protein catabolic process
Child terms with annotated genes: anaphase-promoting complex-dependent catabolic process (11); SCF-dependent proteasomal ubiquitin-dependent protein catabolic process (23); ubiquitin-dependent protein catabolic process via the N-end rule pathway (3); nuclear protein quality control by the ubiquitin-proteasome system (1); ubiquitin-dependent protein catabolic process via the C-end degron rule pathway (4); ribosome-associated ubiquitin-dependent protein catabolic process (7)
Aspect: biological process
Evidence codes: IBA biological aspect of ancestor; IDA direct assay; IEA electronic annotation; ISS sequence or structural similarity

Genes annotated directly (9):
- spop (speckle type BTB/POZ protein): involved in, ISS; IBA; IEA
- cul3a (cullin 3a): involved in, IBA; IEA
- klhl20 (kelch like family member 20): involved in, IBA; IEA
- maea (macrophage erythroblast attacher, E3 ubiquitin ligase): involved in, IEA; IBA
- spoplb (speckle type BTB/POZ protein like b): involved in, ISS; IBA; IEA
- wwp2 (WW domain containing E3 ubiquitin protein ligase 2): involved in, IBA; IEA
- rad23b (RAD23 homolog B, nucleotide excision repair protein): involved in, IEA; IBA
- spopla (speckle type BTB/POZ protein like a): involved in, ISS; IBA; IEA
- asb11 (ankyrin repeat and SOCS box containing 11): involved in, IDA (has input UniProtKB:Q6DI48; part of proteasome-mediated ubiquitin-dependent protein catabolic process) PMID:18776899

Genes annotated directly: involved in, IBA (80):
- fbxo45 (F-box protein 45)
- zmp:0000000662 (zmp:0000000662)
- rnf145a (ring finger protein 145a)
- klhl6 (kelch like family member 6)
- rnf216 (ring finger protein 216)
- cul4b (cullin 4B)
- si:dkey-23n7.10 (si:dkey-23n7.10)
- klhl29 (kelch like family member 29)
- rnf181 (ring finger protein 181)
- kctd13 (potassium channel tetramerization domain containing 13)
- syvn1 (synovial apoptosis inhibitor 1, synoviolin)
- klhl40a (kelch like family member 40a)
- keap1b (kelch like ECH associated protein 1b)
- psmb9a (proteasome 20S subunit beta 9a)
- spsb4a (splA/ryanodine receptor domain and SOCS box containing 4a)
- gid8b (GID complex subunit 8 homolog b (S. cerevisiae))
- dtx4b (deltex 4, E3 ubiquitin ligase b)
- si:busm1-163l24.3 (si:busm1-163l24.3)
- kctd17 (potassium channel tetramerization domain containing 17)
- dtx3la (deltex E3 ubiquitin ligase 3L a)
- klhl10a (kelch like family member 10a)
- psmb10 (proteasome 20S subunit beta 10)
- klhl21 (kelch like family member 21)
- dtx3 (deltex E3 ubiquitin ligase 3)
- psmd1 (proteasome 26S subunit, non-ATPase 1)
- siah2l (seven in absentia homolog 2 (Drosophila)-like)
- afg2b (AAA ATPase AFG2B)
- smurf2 (SMAD specific E3 ubiquitin protein ligase 2)
- kbtbd12 (kelch repeat and BTB domain containing 12)
- rnf34a (ring finger protein 34a)
- psmb7 (proteasome 20S subunit beta 7)
- si:rp71-68n21.9 (si:rp71-68n21.9)
- si:dkey-3h3.3 (si:dkey-3h3.3)
- sharpin (SHANK-associated RH domain interacting protein)
- pcnp (PEST proteolytic signal containing nuclear protein)
- keap1a (kelch like ECH associated protein 1a)
- trip12 (thyroid hormone receptor interactor 12)
- fbxo10 (F-box protein 10)
- klhl41a (kelch like family member 41a)
- gid8a (GID complex subunit 8 homolog a (S. cerevisiae))
- hectd3 (HECT domain E3 ubiquitin protein ligase 3)
- ranbp10 (RAN binding protein 10)
- klhl26 (kelch like family member 26)
- ubxn11 (UBX domain protein 11)
- trim3a (tripartite motif containing 3a)
- kbtbd8 (kelch repeat and BTB domain containing 8)
- shrprbck1r (sharpin and rbck1 related)
- klhl2 (kelch like family member 2)
- trim2b (tripartite motif containing 2b)
- ivns1abpb (influenza virus NS1A binding protein b)
- klhl17 (kelch like family member 17)
- rhobtb3 (Rho related BTB domain containing 3)
- klhl36 (kelch like family member 36)
- psmc4 (proteasome 26S subunit, ATPase 4)
- dtl (denticleless E3 ubiquitin protein ligase adapter)
- ubxn2a (UBX domain protein 2A)
- fem1a (fem-1 homolog a)
- psmc3 (proteasome 26S subunit, ATPase 3)
- klhl35 (kelch-like family member 35)
- klhl12 (kelch like family member 12)
- klhl38b (kelch like family member 38b)
- znrf2b (zinc and ring finger 2b)
- agap3 (ArfGAP with GTPase domain, ankyrin repeat and PH domain 3)
- kcmf1 (potassium channel modulatory factor 1)
- si:ch211-256e16.3 (si:ch211-256e16.3)
- klhl41b (kelch like family member 41b)
- rnf115b (ring finger protein 115b)
- ranbp9 (RAN binding protein 9)
- klhl38a (kelch like family member 38a)
- ube3d (ubiquitin protein ligase E3D)
- klhl40b (kelch like family member 40b)
- pja2 (praja ring finger ubiquitin ligase 2)
- klhl5 (kelch like family member 5)
- ivns1abpa (influenza virus NS1A binding protein a)
- rnf145b (ring finger protein 145b)
- hectd1 (HECT domain E3 ubiquitin protein ligase 1)
- rnf34b (ring finger protein 34b)
- klhl3 (kelch like family member 3)
- trim3b (tripartite motif containing 3b)
- klhl24a (kelch like family member 24a)

Genes annotated directly: involved in, ISS; IBA (7):
- ube2wa (ubiquitin conjugating enzyme E2 Wa)
- crbn (cereblon)
- vcp (valosin containing protein)
- siah1 (siah E3 ubiquitin protein ligase 1)
- ube2wb (ubiquitin conjugating enzyme E2 Wb)
- fem1c (fem-1 homolog c)
- znrf1 (zinc and ring finger 1)

Genes annotated directly: involved in, IEA (4):
- cul4a (cullin 4A)
- ltn1 (listerin E3 ubiquitin protein ligase 1)
- psmf1 (proteasome inhibitor subunit 1)
- rad23ab (RAD23 homolog A, nucleotide excision repair protein b)

Further genes annotated to more specific terms (45):
ccnf, fbxo44.1, fbxo38, anapc4, fbxl8, amn1, trip4, anapc1, nemf, znf598, anapc5, fbxw11b, fbxl18, cdc26, fbxo9, ecrg4a, fbxl16, dmac2, nccrp1, si:dkey-192l18.9, ascc3, cdc20, ubr1, ubr3, fbxl7,
dcaf12, fbxo48, klhl15, fbxl15, fzr1b, rnf10, ube2s, cul2, fbxw7, fbxl5, fbxl20, fbxo4, anapc15, fbxl3l, ubr2, ecrg4b, anapc10, znf574, fbxo22, cul5a
